Organism: Homo sapiens
Source: ChEA3 tissue library, retina
Content: genes co-expressed with the factor in samples of this tissue

Co-expressed genes (300):
HELZ2, IRAK2, FRMD8, ZNF587P1, GNL3L, PDZK1IP1, RP11-429A20.2, OSMR, PLEK2, H2AB3, IER3, PAX8, GALNS, HAVCR1, TNFSF18, PLAU, EIF3FP1, ARHGEF34P, RP11-391L3.5, HMGB2P1, CLDN1, FDX1P1, ADGRG6, LAMB3, RPS6KA1,
SBNO2, HOXD10, KIRREL1, BAIAP2L1, TIMD4, ARHGEF35, ICAM1, SHC1, PRKAG2, NDUFA9P1, HOXD11, KLRC2, SLC48A1, MOB3A, SLCO4A1, RP11-686G8.1, DRC10, NFU1P2, ITGB3, MRPL42P6, AL356585.1, AL356585.2, HNF1B, MYEOV, CDC42P1,
AC013410.1, SLC16A5, PAX2, ECE1, TNIP1, PIP5KL1, CCL20, DUXAP8, AC013444.1, AKR1B1, SECTM1, SHH, IL17C, PLP2, EGFR, AIMP1P2, EREG, GPRC5D, CLIP2, CBS, NUAK2, CXCL1, YBX1P8, RBPMSLP, HMSD,
RP13-492C18.2, RP11-365D23.4, OR2A7, MOB3C, ARHGEF5, SNX9, RAB3D, DUXAP9, HORMAD1, HOXD9, CDCP1, AC013467.1, ARMC7, MTMR12, ZC3H12A, AADACL2, RP5-1049G16.4, TNF, RP11-758B24.1, GRB7, PEDS1-UBE2V1, RP11-182I10.1, RAPGEF3, CD40, AC007919.19,
SERBP1P4, NFKB2, RIGI, NEURL3, TRIM25, KIAA0930, LIF, ZNFX1, RP11-129B9.2, RPS5P2, BCAR3, TNFAIP2, CCNJP2, AREG, CXCL2, RP11-87N3.6, FERMT1, IL6, EBI3, JAK1, FLNB, TGFA, RP6-191P20.3, RP13-39P12.2, WNT7B,
RP11-314N13.10, RP11-467P22.5, KLRC3, DNAJB6, AHCY, RP11-231N9.1, DFFA, CLDN11, HSPE1P26, RARRES2P6, BLZF2P, RPL23AP2, LRP5L, TOP1MT, TARS1, PISD, GCNT7, CH507-9B2.1, RP11-1029M24.4, SQOR, ZFP64, RP11-164H5.1, TCL1B, SFN, ZNF217,
COXFA4L3, BTF3P6, RP11-191L9.5, TYMP, NCOA3, TXLNA, SFTPA1, ASLP1, HOXD8, RP11-1029F8.1, IFITM9P, PAQR7, TINAGL1, HAS3, RP11-356I18.1, TNFRSF10A, GDF15, RBM22P3, ELK1, RP1-308E4.1, LAMC2, AC002075.3, RP1-168P16.3, TPT1P13, COX6CP1,
RP11-864N7.2, LOC102724560, KLRC4, GSS, PSORS1C2, C3, ARHGAP8, RP5-1174J21.2, CDC25B, METTL27, RHOF, CYBA, UGT2B7, ANO6, CHST7, NLRP3P1, DENND3, LAT2, MTHFD1L, RAB19, ZNF335, AK2, FAM133CP, NF1P2, AP000304.12,
ME2P1, ITPR3, AK3P5, TEX13B, CPNE1, ENTPD2, RP11-613E4.5, STK10, SPDYE17, CD37, SMURF1, SPATA32, LRRN4, KLHDC4, LBX2, RP11-182I10.2, CARS1P2, SERPIND1, ACTL11P, SFTPA2, RP5-1041C10.3, AL589743.1, CRIP1, RP11-312P21.2, ARHGEF16,
RP11-383F6.1, ABTB2, FBLIM1, CATSPERZ, MICAL3, ERBB3, CTA-313A17.2, BANF1P1, COX6B1P3, SUCNR1, TRIML2, SPINT2, AC013410.2, DMKN, ATP6V0E1P1, LTB, TTPAL, HSD17B10, WASF2, PSD4, PLD2, PADI2, ERRFI1, EFNA1, FLCN,
EIF3I, RP13-492C18.1, ABCC3, NDUFB10P2, CPSF1P1, ADAT1, NPM1P50, HOXC9, RPL12P14, CPNE8, SMAD3, A4GALT, SLC8B1, SH3BP1, AQP7P1, RP11-248E9.7, HIGD1AP16, PRSS22, RP11-274J7.3, IFNGR2, SPATC1, MTND1P32, FDPSP3, RP11-161H23.10, TRIP10,
S100A6, BIRC3, YARS1, RPL31P58, RHBDF2, THSD4, UTP4, WASHC5, SLC4A11, CTD-2331H12.8, MAVS, RP4-620E11.4, CPNE2, HOXD4, KRT18, CXCL8, ELL, TP53TG5, ZC3H18, RP11-331F4.4, RBM17P2, PDGFB, RP11-403I13.10, RP4-597J3.1, FGD6

Transcription factor: RELB (RELB proto-oncogene, NF-kB subunit)
